mislocalized mitotic spindle
Schizosaccharomyces pombe, PomBase single-locus phenotype annotations

A physical cellular phenotype observed in the vegetative growth phase of the life cycle in which a cell forms a mitotic spindle in an abnormal location. The normal location is centered at the midpoint of, and parallel to, the long axis of the cell.

Identifier: FYPO:0003969
Synonyms: mislocalised mitotic spindle; mislocalized mitotic spindle during vegetative growth; mislocalized spindle during mitosis
Parent terms: is a abnormal mitotic spindle

Genes whose perturbation gives this phenotype (3):
- mcl1 (DNA polymerase alpha accessory factor Mcl1): mcl1-1 (partial_amino_acid_deletion, Not assayed or wild type, microscopy) PMID:12455694
- klp6 (kinesin-8 family plus-end directed microtubule motor Klp6): klp6+ (wild_type, Overexpression, cell growth assay) PMID:11967147
- klp5 (kinesin-8 family plus-end directed microtubule motor Klp5): klp5+ (wild_type, Overexpression, cell growth assay) PMID:11967147
